# regulation of AMPA receptor activity

Organism: Homo sapiens
Source: Harmonizome dataset GO Biological Process Annotations 2023
Set type: biological process
Association: gene-biological process associations from curated gene annotations
Measurement: association by literature curation

Any process that modulates the frequency, rate or extent of alpha-amino-3-hydroxy-5-methyl-4-isoxazole propionate selective glutamate receptor activity. (Gene Ontology, GO_2000311)

Genes (25):
NLGN3, CACNG8, PRRT1, SHISA9, CACNG5, MAPK8IP2, CACNG4, RELN, SHANK3, NLGN2, MEF2C, GSG1L, NLGN1, CACNG3, MINK1, CACNG7, SHANK1, NOL3, SHISA6, CNIH4, ADRB2, CACNG2, SHISA7, SHISA8, CNIH3

Link: http://amigo.geneontology.org/amigo/term/GO_2000311
